# BORCS8-MEF2B (BORCS8-MEF2B readthrough)

Organism: Homo sapiens
Source: ChEA3 tissue library, prostate
Content: genes co-expressed with the factor in samples of this tissue

Co-expressed genes (300):
BRMS1, CENPB, ZNF628, H2AX, SART1, DOHH, CCT4, CABLES2, EIF3G, CA5BP1, CSTF2T, NME2, ATP5PF, NDUFA11, PRELID1, DDRGK1, CSTF2, AAR2, CTNNBL1, GTF2F1, CCDC124, BUB1, FOXA2, DRAP1, ZWINT,
MRPL43, ZNF768, H2BC7, INTS13, RPS17, MUC7, SND1, KHSRP, IGF2BP2, NCAPH, PSMF1, ACD, SLC38A12, GORASP2, SH3GL1, ASF1B, TRBV10-3, RAB8A, CHCHD1, LSM1, RBM22, TRBVA, CDC37, ZNF79, NRSN2,
ARMC7, BABAM1, DDX41, EXOSC4, ICMT, H2BC12, TOP1MT, DNAAF3, DDA1, MTERF3, FOSL1, CKAP4, NUP62, RAB1B, FAM50A, NDUFS8, DSTNP1, GNAZ, SPATA2, ZNF668, RPP40, PRPF31, IER5L, C18ORF21, HGH1,
RRS1, AKT1S1, DCTPP1, DNAJC11, SLC10A3, NR2F6, ZBTB9, CDC27P1, MRPS34, KDELR2, MRPL10, SLX9, SKP2, CIT, FIZ1, POLA2, H2BC21, NTSR1, KXD1, GPX8, MSL3B, FARSA, POLR1C, ADRM1, SLC25A5,
NUP85, DNAJC9, TRMT112, SNRPD1, NOSIP, INCENP, PDAP1, ACOT7, EIF5, PTDSS1, ARAF, SLC25A19, ZNF865, LSM14B, KATNB1, NAE1, POFUT1, STRA13, PPAN, NONO, HNRNPM, ALG3, NDST2, PSMD2, ADCK5,
PCNA, KDM4D, TMEM161A, SEC24C, TRBV24-1, TRBJ1-2, CDKN3, AP2A1, RPS5, FTSJ3, COMTD1, TROAP, TRMT5, WDCP, BCL2L2-PABPN1, EIF4A3, H2AC12, SRGN, GATAD2A, RPL8, ZNF581, RUVBL2, BAK1, SAR1A, BUB3,
CEP131, REXO1L2P, COMMD5, NAA38, MKS1, IKBKG, ZFP91-CNTF, MTA2, NOB1, OXTR, ZNF319, TMEM203, VEPH1, TIMM44, AIP, PRR11, GBX2, CARD19, ECSIT, RIC8A, H2BC18, CKAP2, CTD-2557P19.4, RPS11, TRBV10-1,
PUF60, FBXO5, CHMP2A, BCS1L, PFDN1, RRP36, RAB35, RAE1, TRBV2, SPINDOC, NDUFA13, POM121, TRBV5-7, DCAF13, PCSK1N, CHCHD4, TRBV8-2, TCOF1, NSF, SNAPC2, TGFB1, ERCC2, SAC3D1, SLC9A3P3, POLR2F,
APOBEC3B, ABHD5, ALAS1, CFAP20, BCL2L12, PAF1, ULBP3, H2BC3, YKT6, AC243587.1, HMGN2P5, GPKOW, ZNF777, MRPL28, DTYMK, RNASEH2A, ICAM3, CHMP1A, KRI1, GSS, RGS19, UBA1, ZSCAN22, TMEM250, GTF2H4,
NOG, THOC3, TOMM34, ROMO1, FBXW9, MRM2, POLD1, RAD18, LAGE3, TIMM29, LENG1, NDUFB10, ST6GALNAC4, PRKCSH, NSFL1C, NR1H2, PSMD3, GPS1, RNF10, MROH3P, CLSPN, ATF5, TRIM28, PROSER1, VDAC2,
ZNF579, SLC39A3, ABHD8, UBE2S, DEK, GRPEL2, FBN2, TFPT, RNH1, ATAD3A, IPO4, DPF3, ZNF416, CTB-50L17.10, EZH2, ZSWIM3, DHX38, ZNF324B, VPS18, HTRA2, DDX39A, MBOAT7, RIN1, U2AF2, TBCC,
DUX4L25, TRBV12-4, MRPL58, PELO, TIMM8A, PES1, MRPL38, NDC80, CDT1, RPUSD2, SCAMP3, NXT1, RPP21, SMG8, RTL8A, MYDGF, EFTUD2, ELK1, CORO1C, GNAI2P2, TACO1, TBC1D25, GTF3C5, RNF113A, DTD1
